# prescutum

Organism: Drosophila melanogaster
Source: FlyBase phenotype annotations (phenotypic class, or the anatomical structure affected)

The anterior part of the mesothoracic tergum, partially separated from the scutum by the intrascutal suture and separated from the humerus by the prescutal suture (FBbt:00004573).

Genes whose perturbation gives this phenotype (3):
- bowl (brother of odd with entrails limited): bowl<1> (somatic clone) PMID:22613630
- hh (hedgehog): hh<αTub84B.PB> (ectopic) PMID:9102309
- B-H2 (BarH2): B-H2<25B> PMID:10068639

Further genes annotated to more specific terms (17):
ac, Antp, aux, btv, CtBP, gig, H, Ipk2, klu, mirr, N, Np, pad, pnr, sc, sna, Sy

Identifier: FBbt:00004582
Parent terms: is a sclerite; part of mesonotum
Child terms with annotated genes: presutural bristle (10); notopleural bristle (12)
